# mmu-miR-302b-3p

Organism: Mus musculus
Source: Enrichr library miRTarBase 2017
Set type: experimentally supported targets of a microRNA
Resource: http://mirtarbase.mbc.nctu.edu.tw/

Genes (60):
- Chic1 (cysteine-rich hydrophobic domain 1)
- Glyctk (glycerate kinase)
- Npy1r (neuropeptide Y receptor Y1)
- Camk4 (calcium/calmodulin-dependent protein kinase IV)
- Il10rb (interleukin 10 receptor, beta)
- Slc6a2 (solute carrier family 6 (neurotransmitter transporter, noradrenalin), member 2)
- Acat1 (acetyl-Coenzyme A acetyltransferase 1)
- Abl2 (ABL proto-oncogene 2, non-receptor tyrosine kinase)
- Fam168b (family with sequence similarity 168, member B)
- Tmem245 (transmembrane protein 245)
- Mau2 (MAU2 sister chromatid cohesion factor)
- Kif5b (kinesin family member 5B)
- Nav1 (neuron navigator 1)
- Usp45 (ubiquitin specific petidase 45)
- Ddx11 (DEAD/H box helicase 11)
- Zbtb41 (zinc finger and BTB domain containing 41)
- Nol10 (nucleolar protein 10)
- Hecw1 (HECT, C2 and WW domain containing E3 ubiquitin protein ligase 1)
- Cd300a (CD300A molecule)
- Mpv17 (MpV17 mitochondrial inner membrane protein)
- Cntn2 (contactin 2)
- Emc8 (ER membrane protein complex subunit 8)
- Mpp7 (membrane protein, palmitoylated 7 (MAGUK p55 subfamily member 7))
- Gad2 (glutamic acid decarboxylase 2)
- Tmlhe (trimethyllysine hydroxylase, epsilon)
- Nucleolin (nucleolin multifunctional protein)
- Mtif2 (mitochondrial translational initiation factor 2)
- Grm1 (glutamate receptor, metabotropic 1)
- Mc1r (melanocortin 1 receptor)
- Luc7l2 (LUC7-like 2 (S. cerevisiae))
- Hyal1 (hyaluronoglucosaminidase 1)
- Ercc4 (excision repair cross-complementing rodent repair deficiency, complementation group 4)
- Chek2 (checkpoint kinase 2)
- Lpl (lipoprotein lipase)
- Ubxn2a (UBX domain protein 2A)
- Gabpb1 (GA repeat binding protein, beta 1)
- Elf1 (E74 like ETS transcription factor 1)
- Pwwp2a (PWWP domain containing 2A)
- Tns4 (tensin 4)
- Nfatc3 (nuclear factor of activated T cells, cytoplasmic, calcineurin dependent 3)
- Fbxl3 (F-box and leucine-rich repeat protein 3)
- Ogdh (oxoglutarate (alpha-ketoglutarate) dehydrogenase (lipoamide))
- C8ORF34
- Chrnb4 (cholinergic receptor, nicotinic, beta polypeptide 4)
- Myl6b (myosin, light polypeptide 6B)
- Magt1 (magnesium transporter 1)
- Ca5b (carbonic anhydrase 5B)
- Dkc1 (dyskeratosis congenita 1, dyskerin)
- Ybey (ybeY metallopeptidase)
- Galnt4 (polypeptide N-acetylgalactosaminyltransferase 4)
- Glrx2 (glutaredoxin 2)
- Asxl2 (ASXL transcriptional regulator 2)
- Stxbp4 (syntaxin binding protein 4)
- Trim56 (tripartite motif-containing 56)
- Tprkb (Tp53rk binding protein)
- Hpgds (hematopoietic prostaglandin D synthase)
- Samd8 (sterile alpha motif domain containing 8)
- Adarb1 (adenosine deaminase, RNA-specific, B1)
- Anapc16 (anaphase promoting complex subunit 16)
- Cxcl11 (chemokine (C-X-C motif) ligand 11)
